# gga-miR-6601-3p

Organism: Gallus gallus
Source: miRDB v6.0
Method: targets predicted by MirTarget, scored from 50 to 100; a score above 80 is most likely real

Predicted targets, score 80 to 90 (22):
RARB, ZNF365, TIFA, PACSIN1, CLK2, FASTKD1, EVA1A, RNF145, LHFPL6, KLF12, PIAS1, BCL2L1, PCDH17, TBC1D9, CCDC149, WNT9B, ISM1, RFX4, GFOD1, TSLIG3B, LAMB3, CDC42SE2

Predicted targets, score 90 to 100 (3):
ARID4A, CTDP1, NRXN1

Transcript models since retired from RefSeq, score 80 or more (28):
XM_001231916, XM_004949695, XM_015275975, XM_015276339, XM_015277954, XM_015278017, XM_015278018, XM_015278019, XM_015278020, XM_015278021, XM_015278022, XM_015278023, XM_015278025, XM_015278026, XM_015278027, XM_015278029, XM_015278033, XM_015283524, XM_015285157, XM_015285158, XM_015285159, XM_015286648, XM_015289684, XM_015293897, XM_015295787,
XM_015299043, XM_015299044, XM_415036
